# stereocilium base (GO:0120044)

Organism: Mus musculus
Source: miEAA, GO Annotations indirect mature

microRNAs (19):
- mmu-miR-7013-3p
- mmu-miR-3572-3p
- mmu-miR-297c-3p
- mmu-miR-466q
- mmu-miR-466d-3p
- mmu-miR-466e-3p
- mmu-miR-466n-3p
- mmu-miR-466f-3p
- mmu-miR-466a-3p
- mmu-miR-297b-3p
- mmu-miR-467b-3p
- mmu-miR-669c-3p
- mmu-miR-7217-5p
- mmu-miR-568
- mmu-miR-467g
- mmu-miR-467f
- mmu-miR-467e-3p
- mmu-miR-467c-3p
- mmu-miR-467d-3p
